Organism: Canis lupus familiaris
Source: Gene Ontology annotations
Aspect: biological process
Evidence codes: IEA electronic annotation

Genes annotated directly: involved in, IEA (4):
ARHGDIB, CALR, GJA1, TIMP1

GO term: negative regulation of trophoblast cell migration
Any process that stops, prevents or reduces the frequency, rate or extent of trophoblast cell migration.
Identifier: GO:1901164
Synonyms: down regulation of trophoblast cell migration; down-regulation of trophoblast cell migration; downregulation of trophoblast cell migration
Parent terms: is a negative regulation of cell migration; is a negative regulation of multicellular organismal process; is a regulation of trophoblast cell migration; is a negative regulation of reproductive process
Regulates: negatively regulates trophoblast cell migration
